Organism: Arabidopsis thaliana
Source: Gene Ontology annotations
Aspect: biological process
Evidence codes: IEA electronic annotation; IMP mutant phenotype

Genes annotated directly (5):
- COP13 (Proteasome component (PCI) domain protein): acts upstream of or within, IMP PMID:18434413
- AT2G40430 (Nop53 protein): acts upstream of or within, IMP PMID:26310197
- CSN5A (COP9 signalosome 5A): acts upstream of or within, IMP PMID:18434413 | involved in, IEA
- CSN5B (COP9-signalosome 5B): acts upstream of or within, IMP PMID:18434413 | involved in, IEA
- COP8 (Proteasome component (PCI) domain protein): acts upstream of or within, IMP PMID:18434413

GO term: positive regulation of G2/M transition of mitotic cell cycle
Any signaling pathway that activates or increases the activity of a cell cycle cyclin-dependent protein kinase to modulate the switch from G2 phase to M phase of the mitotic cell cycle.
Identifier: GO:0010971
Synonyms: positive regulation of mitotic entry
Parent terms: is a regulation of G2/M transition of mitotic cell cycle; is a positive regulation of mitotic cell cycle phase transition; is a positive regulation of cell cycle G2/M phase transition
Regulates: positively regulates G2/M transition of mitotic cell cycle
